# negative regulation of prostaglandin biosynthetic process

Organism: Canis lupus familiaris
Source: Gene Ontology annotations
Aspect: biological process
Evidence codes: IEA electronic annotation

Any process that stops, prevents, or reduces the frequency, rate or extent of the chemical reactions and pathways resulting in the formation of prostaglandin.

Genes annotated directly (1):
- PIBF1 (progesterone immunomodulatory binding factor 1): involved in, IEA

Identifier: GO:0031393
Synonyms: down regulation of prostaglandin biosynthetic process; down-regulation of prostaglandin biosynthetic process; downregulation of prostaglandin biosynthetic process; negative regulation of prostaglandin anabolism; negative regulation of prostaglandin biosynthesis; negative regulation of prostaglandin formation
Parent terms: is a regulation of prostaglandin biosynthetic process; is a negative regulation of fatty acid biosynthetic process
Regulates: negatively regulates prostaglandin biosynthetic process
